# WAY-643099

Organism: Homo sapiens
Source: Probes & Drugs

Targets (5):
- ALDH1A1 (aldehyde dehydrogenase 1 family member A1): biochemical pActivity 4.95
- KDM4E (lysine demethylase 4E): biochemical pActivity 4.7
- MAPT (microtubule associated protein tau): biochemical pActivity 4.65
- RORC (RAR related orphan receptor C): biochemical pActivity 4.7
- SMN1 (survival of motor neuron 1, telomeric): biochemical pActivity 5.4
